Organism: Homo sapiens
Source: DisGeNET, all sources
Class: Sign or Symptom

Score below 0.1, mostly text-mined (6):
EDN1, AGTR1, ACE, HEXA, VEGFA, TXNL1

Disease: angina symptom
UMLS: C0858277
